# GOBP_POSITIVE_REGULATION_OF_ANTIMICROBIAL_HUMORAL_RESPONSE

Organism: Homo sapiens
Source: MSigDB 2026.2.Hs, GO biological process

positive regulation of antimicrobial humoral response

Members (6):
- ACOD1 (aconitate decarboxylase 1)
- CAMP (cathelicidin antimicrobial peptide)
- IL17A (interleukin 17A)
- IL17F (interleukin 17F)
- KLK3 (kallikrein related peptidase 3)
- PGC (progastricsin)

Exact source: GO:0002760
